microRNA set: UNC119
Species: Homo sapiens
Database: miEAA, NPInter mature

microRNAs (32):
- hsa-miR-1207-3p
- hsa-miR-548f-3p
- hsa-miR-4267
- hsa-miR-4274
- hsa-miR-2276-3p
- hsa-miR-548e-3p
- hsa-miR-3185
- hsa-miR-561-3p
- hsa-miR-570-3p
- hsa-miR-613
- hsa-miR-4288
- hsa-miR-133b
- hsa-miR-1228-3p
- hsa-miR-632
- hsa-miR-548o-3p
- hsa-miR-548x-3p
- hsa-miR-92a-2-5p
- hsa-miR-3148
- hsa-miR-582-3p
- hsa-miR-1323
- hsa-miR-1226-3p
- hsa-miR-491-3p
- hsa-miR-125b-2-3p
- hsa-miR-654-3p
- hsa-miR-655-3p
- hsa-miR-346
- hsa-miR-1252-5p
- hsa-miR-1229-3p
- hsa-miR-378a-3p
- hsa-miR-2114-3p
- hsa-miR-133a-3p
- hsa-miR-548a-3p
